Organism: Homo sapiens
Source: Harmonizome dataset GWAS Catalog SNP-Phenotype Associations
Set type: phenotype
Association: gene-phenotype associations by manual GWAS curation
Measurement: genetic association by data aggregation from genome-wide association and other genetic association studies

Genes (9):
FUT2, NBPF3, ALPL, TCN1, CUBN, GABBR2, MMUT, FIGN, PRICKLE2-AS1

Set: Folate pathway vitamin levels
disease cluster belonging to disease group metabolic (Genetic Association Database)
Link: https://www.ebi.ac.uk/gwas/search?query=Folate pathway vitamin levels
